Foxl2 (forkhead box L2) (part 2 of 3)
Mus musculus, TFLink, small- and large-scale evidence

Targets, continued:
Tmem131l, Socs3, Hdac8, Rasgef1b, Ash1l, Gm20449, Adnp2, Pop1, Rplp0, Abcg2, Fktn, Arih1, Ptbp3, Slc35d2, Zbtb10, Slc26a1, Ric8b, Mcm10, Pus10, Ythdf2, Zfx, Rapgef3, Gpd2, Bend4, Mdm2,
Serf2, Cdnf, Casc3, Rufy2, Phf21a, Cenpe, Zmym5, Hs2st1, Gskip, Pisd, Mrpl49, Wbp11, Prdm9, Ca11, Kctd21, Slc19a3, Lipe, Adcy3, Ssx2ip, Dpf1, Gm19426, Cep112, Icam4, Cdc45, Prpf40b,
Gm28036, Rag1, Ndufa10, Naxe, Mical2, Rwdd3, Tnpo1, Entpd5, Rpe65, Pole, Clasp1, Exd2, Ptprn2, Meis2, Rgs12, Bag6, Ddx55, Ctdsp2, Gabrb3, Cyp27a1, Ank1, Cryba2, Stk17b, Hsf2bp, Zfc3h1,
Mdfic, Rpa3, Rbm39, Mms19, Tab3, Parpbp, Mical1, Bmal1, Relb, Ccng2, Tfpt, Cbll1, Tubb4b, Lrmda, Lig4, Zfp37, Stard4, Hus1, Crls1, Cox15, Ssbp2, Gbp5, Gpn3, Bend6, Gstt2,
Zfp503, Tuft1, Ociad1, Mknk2, Rad50, Nxn, Arhgap42, Atic, Orc1, Abhd12, Tbcc, Ddit4, Catsper2, Mmp11, Tesk2, Astn2, Atxn7l3b, Rbm10, Slc10a7, Ttc41, Dusp1, Krt7, Chmp1a, Stam, Erlin2,
Tmem223, Tfrc, Rpl13, Zfp277, Arhgap1, Zdhhc12, Fkbp15, Rhobtb1, Pogk, Dmxl1, Cyp4f14, Zdhhc4, Vps51, Ndufs2, Slc61a1, Lmnb2, Has2, Nudt1, Dhrs3, St6galnac6, Plppr3, Alms1, Stkld1, Rasl11b, Mvk,
Sgms1, Csde1, Dusp6, Hras, Nxnl2, Tra2a, Haus8, Crip2, Prpf4b, Tcn2, Crb2, Dnm1, Sar1a, Frmd4a, Card6, Dcun1d4, C2cd5, H2bc3, A930003A15Rik, Setd2, Rxfp2, Agl, Tns3, Wdr62, Dctn3,
Accs, Cd83, Hccs, Tpst2, Emc1, Svop, Srsf4, Mccc1, Adgrl3, Adgrb3, Utp20, Nmbr, Irf2, Svil, Tmt1a, Uqcc3, Opa3, Golt1b, Etv6, Jtb, 4930524J08Rik, Trpc4, Pced1b, Slc12a6, Ppp4r1,
Ntf5, Gm12185, Gulp1, Myo19, Golph3l, Lrfn1, Satb2, Tmem200b, Wdr47, Fbxo34, Taf13, Mfhas1, Slc25a14, Ggt7, Zfp623, Slc4a3, B4galnt4, Uggt1, Dhps, Slc25a12, Trappc2b, Sv2c, Ndrg1, Dscc1, Lpl,
Rorc, Pds5b, Kctd7, Mcidas, Washc4, Snrnp35, Efemp1, Fshr, Atf6, Nutm1, Clk1, Ciao3, Chka, Rc3h1, Rad21, Lsm4, Sirt2, Cdc26, Vapa, Ttc4, Tgm5, Pramel12, Ccdc158, Dbr1, Itga9,
Lgals3bp, Tuba1a, Zfp612, Wbp2, Amigo2, Nid2, Vps53, Arhgap11a, Insyn1, Klhl35, Yif1b, Lcn5, Gmfb, Timm8a1, Epdr1, Phka1, Mindy4, Rasl10a, Zfp354c, Capza1, Pld2, Mapkbp1, Zdbf2, Casp4, Rybp,
Popdc1, Wdr54, Fndc3a, Kti12, Natd1, Dusp15, Cdh8, Upf3a, Myl9, Uso1, Nsmce1, Ddrgk1, Amotl2, Agpat4, Hapln3, Septin11, Dnttip1, Rbm42, Hbp1, Acbd5, Tle3, Rabl3, Pla2g6, Hdac11, Rap1gap,
Cep126, Prkg2, Zfp974, Cdkl3, Naf1, Cdc42ep4, Fez2, Ubr1, Bmp2k, Pag1, Cdc6, Cbs, Tprg1l, Map4k1, Cdc42bpg, Polr1a, Hspa4l, Ccdc191, Robo2, Arrdc4, Mettl23, Setx, Erap1, Yars2, Slc35c1,
Hmgcs2, Smim14, Nucleolin, Mettl28, Zfp553, Zfp13, Ubxn11, Zscan20, Fetub, Foxo6, Aggf1, Ap4e1, Hspbp1, Arhgdia, Cep57, Ajap1, Rev1, Ccdc30, Ncbp1, Zfp638, Inka1, Atp8b5, H2ac13, Ciao2a, Trappc10,
Commd10, Spryd7, Snca, Zfand6, Ndufb2, Txn2, Sh3bp2, Fam110c, Cdh10, Ubash3b, Mzt2, Sag, Sptan1, Rpl36a, Nfkbib, Mroh1, Zbtb4, Abhd5, Glb1l, Podnl1, Kansl2, Fam98b, Kdm5c, Usp8, Cox6c,
Zfp943, Ccndbp1, Prkaca, Dynll1, Abcb4, Cars1, Tgtp2, Enc1, Atf6b, Adamts17, Orc3, Ifnar2, Hirip3, Hap1, Smarcc2, Mob3a, Synj1, Zfp451, Ell, Col4a1, Stard9, Rnf168, Map3k8, Pitpnb, Aco2,
Gem, Rpl18, Tmcc2, Agbl5, Fbxo25, Cep104, Plscr1l1, Aup1, Mageb3, Duoxa1, Trim41, Crim1, Smtn, Osbpl2, Phf5a, Usp42, Efnb2, H2ac21, Psmd11, Hint1, Igfbp6, Nudt3, Slc25a20, Ttc28, Inpp5k,
Dtwd2, Cep63, Nfatc3, Gm9837, Purb, Emp2, Clhc1, Wdr19, Cybc1, Slc66a2, Wsb1, Stk24, B3gnt7, Pln, Mmp23, Slc35b4, Larp4b, Cabp2, Arsk, Ccdc137, Usp46, Pkm, Mrpl40, Anxa5, Hace1,
Hyls1, Gpx7, Atp5mc2, H2bc4, Numb, Fam114a2, Capn3, Smg5, Snapc3, Abhd3, Lrtm1, Foxq1, Fam186a, Catsperd, Edar, Iftap, Rnf138, Rnf166, Rbm11, Vsir, Vwa5b2, Zfp516, Nt5c, Zfp740, Fbxl21,
Otud4, Znrf3, Entpd7, Iqcc, Bcl9l, Ssr4, Rassf6, Aqp7, Slc60a2b, Auts2, G3bp1, Zfp422, Mycbp, Pard3b, Gle1, Ncbp2, Qser1, Zfp712, Oaz2, Nsmf, Strap, Gabra4, Igfbp5, Npat, Npc1,
Cc2d1a, Pfdn5, Blzf1, Prag1, Slc2a10, Flna, Pop4, H2ac6, Gemin6, Nmd3, Tardbp, Acvr1b, Map7, Hnrnpa2b1, Fen1, Srebf1, Igf2bp1, Snrpe, Ptpn12, Ptgr3, Sdhc, Slco5a1, Btbd10, Shmt1, Lekr1,
Map3k6, Camkk2, Stk38, Atg4a, Acvr1, Atp1a1, Ass1, Ano10, Atp2c2, Psmd12, Ift122, Pias4, Thbs3, Shc4, Pnisr, Zcchc9, Zfp672, Ipo13, Kiaa0100, Mark3, Ces1d, Maf, Ier3ip1, Pdcd2l, Ndc80,
Zcrb1, Idh1, Gm20532, Qtman, Tmem39b, Mex3c, Nsun3, Itgax, Gm5444, Ccl27a, Ift70b, Gin1, Noxo1, Fam53b, Ralgps2, Magi1, Cd44, Ctso, Usp39, Phf6, Dhdds, Ak9, Nckap5l, Xrcc4, Supt6,
Bcl2l1, Rabgef1, Steap2, Smn1, Ifnlr1, Zfp57, Qpctl, H3-3a, Ppcs, Atp6v1h, Arhgap18, D2hgdh, Josd1, Art4, Serac1, Ap1s1, Grk4, Chn1, Nhlrc3, Xrcc1, Cep19, Atp13a2, Pheta2, Camk2n2, Sf3a2,
Mxra8, Lrrc41, Nans, Mtcp1, Akr1c14, Snu13, Grk6, Gbp4, Rilpl2, Casp8ap2, Osbpl1a, Zfp229, Ppid, Pecr, Adh5, Tceal9, Fth1, Pde4b, Sertad1, Elac2, Dusp18, Tmem97, Msh6, Ppp2r5b, Akr1e1,
Nup205, Leprot, Disp1, Jade2, Dhx57, Il3ra, Ccdc157, Hipk2, Grcc10, Sod1, Rbm12b2, Abca4, Esrra, Eny2, Neurl2, Psma1, Ncald, Ep300, Psen1, Tiprl, Mindy1, Gne, Rin2, Dnajc4, Sh3tc2,
Atp6v0a2, Dlgap1, Tmem44, Cntd1, Ppard, Cln5, Phc2, Lrch4, Trim35, Cav1, Eif3k, Bud23, Tcp1, Zfp619, Wtap, Tlr1, Lsm8, Kin, Gale, Wipi1, Camk1d, Magi3, Rpp14, Cpne1, Ribc2,
Mtg1, Mrpl27, Pnp, Ap5b1, Brd10, Gdap2, Gata2, Odr4, Bri3, Tlk2, 2010315B03Rik, Rab14, Ptger1, Dedd, Zfp408, Gorasp1, Polr1b, Tbc1d12, Zfp62, Ppp1r15a, Thoc2l, Sspo, Epb41l1, Foxm1, Tal1,
Ap1g1, Akr1c21, Dync1li2, Gtf3c2, Crtap, Snrpa1, Fkbp5, Srl, Sike1, Chst8, Slc2a3, Trub2, Tmem268, Ice1, Gm13889, Rexo1, Kank1, Rabepk, Abtb2, Qrich1, Maged1, Creb3l4, Gemin7, Mrps28, Zfp976,
Rbm4b, Ahdc1, Ak2, Ppm1a, Tigit, Rif1, Lrrc1, Mta2, Camk2n1, Parp3, Csgalnact2, Szrd1, Sumo1, Ppwd1, Dcun1d3, Rasa1, Psma7, Dad1, Mtx3, Kcnj4, Tut4, Gnaq, Endod1, Rnf5, Rab40b,
Etv5, Srp14, Tead3, Gtf2f1, Tpp2, Nfia, Cited1, Ralgapa1, Dhx16, Tfpi, Caskin2, Kptn, Smc2, Ep400, Hivep2, Hnrnpc, Osbp, Cdca2, Tspan4, Cdc42se1, Clasrp, Arl6, Atp2b4, Kctd18, Alkbh7,
Cpsf4, Srd5a1, Pigyl, Srsf7, Uap1l1, Tmbim6, Col27a1, Ccnyl1, Virma, Mgat4b, Tbx18, Zfp652, Calr, Trim12c, Cxcl3, Ppm1d, Zfp658, Ten1, Cnr1, Tnk2, Rsu1, Tesk1, Gsta4, Uba6, Gdap1,
Repin1, Sack1d, Vezt, Dgat1, Paics, Afg2a, Lemd1, Hnrnpd, Dtd2, Agfg1, Psme2, Wdr70, Oxnad1, Anapc11, Utp14b, Rnf26, Shc1, Arl15, Galnt1, Nxph1, Mycl, Klhl2, Lrp11, Ankle2, Usp15,
Acbd4, Hjurp, Arhgap21, Mgat1, Ltv1, Ppp2r5a, Rdh1, Sipa1l3, Cldnd1, Fmo4, Alg1, Mvd, Glud1, Cacna2d2, Palmd, Rpf1, Mesd, Coq10b, Coa7, Sri, Isl1, Elapor2, Ppp6c, Tigd2, Tnfsf13,
Gstm5, Map3k11, Rpusd3, Abraxas2, Cops6, Urb2, Vars2, Ufd1, Cbln3, Ccdc6, H2ac10, Ppp1r35, Itprip, Tm9sf2, Stau2, Cep170, Fam117b, Mboat7, Gosr1, Ptgs2, Bltp3a, Akr1b1, Fam234a, Zfand2a, Rpl12,
Rgmb, Smpdl3b, Neil1, Ackr3, Gnb4, Pradc1, 2610008E11Rik, Asic1, Fam50b, Cyfip1, Cdc14b, Ambp, Xab2, Jarid2, Fam3b, Tmco6, Psmc6, Atosa, Apba3, Arl5b, Cenpa, Smg7, Ptrh2, Usp30, Gfra2,
Ralgds, Cdc20, P2rx3, Gtf3c5, Ankrd13b, G6pdx, Zc3h12a, Timp3, Fzr1, Chmp5, Ssr2, Adprh, Mmp9, Mtif2, Ctbp1, Stk11, Nemp2, Rad17, Il1rn, Kirrel3, Chtf8, Wdr4, Arl2bp, Cabcoco1, Brd8,
Ipp, Ppp2r1a, Oscp1, Triap1, Prl2c3, Tmem9, Plekhm3, Tmem79, Trim56, Tmem214, Tlcd2, Tcta, Akap8l, Man2a2, Zdhhc17, Smad4, Cd151, Dhx38, Adam10, Abhd17a, Letm1, Riiad1, Osgepl1, Pstpip1, Usp4,
Plgrkt, Sh3bgr, Crot, Nr1h4, Nutf2, Zfp787, Fgf20, Ccdc61, Agpat2, Gm9958, Rgs17, Bmi1, Dbp, Eno1, Ahnak, Wdr43, Gata3un, Pcyt1a, Abhd11, Rab11fip3, Arhgap23, Dnajc14, Rpl6, Nrm, Mapkapk5,
Pcbd1, Usp10, Arhgap28, Slc38a1, Med17, Gpr45, Hexim2, Cacnb3, Cggbp1, Tmem94, Pex26, Snx18, Med7, Dhx8, Inip, Tnnt2, Mtarc2, Mrps35, Rpgr, Tas2r41, Kdm7a, Garin1b, Rbm6, Heatr1, Fam178b,
Pard3, Kif15, Dusp23, Tbcb, Naa50, Cyren, Cryl1, Ucn, Coro1b, Relch, Nrdc, Arhgap22, 9530068E07Rik, Thsd7b, Pafah1b1, Diras1, Ptbp2, Ufm1, Dyrk3, Picalm, Ecm1, Son, Scaf4, Usp31, Exosc2,
Dux, Cyb5d2, Tubg1, Prpf31, Bard1, Pip4k2a, Coro6, Srd5a3, Lrrc8b, Nudt4, Cenpv, Micall2, Shisa7, Lamc1, Mgat2, Nupr2, Fignl1, Tpcn2, Crem, Ctsd, Tvp23b, Usp22, Tjp1, BC025920, Kif5b,
Chpf, Plekhh2, Chaf1b, Ccn1, Wnt10a, Btaf1, Lsm5, Lamb1, Abcb7, Mtres1, Gm10762, Tspyl1, D1Pas1, Pla2g12a, Gcnt2, Rab40c, Spata7, Cdca4, Fkbp8, Bcas3, Shisa3, Mettl2, Rassf1, Decr1, Kctd20,
Pgap6, Flad1, F2rl1, Galk1, Dlg3, Ppan, Fat1, Zbtb20, Fshb, Fbxo6, Ephx2, Mocs1, Ppic, Med13l, Sys1, Arhgef11, Bst2, Cilk1, Rcor3, Nsg1, Wdr41, Srcin1, Sec61a1, Frg2f1, Lias,
Csnk2a1, Synpo, Mtf1, Wdr5b, Suds3, Faf1, Megf11, Sinhcaf, Fzd7, AI854703, Pask, Idh3g, Tmem169, Fbxw2, Or2f1b, N4bp2l1, Lsg1, Slc41a3, Tmem80, Cryzl1, Mixl1, Polr2l, AW554918, Wdr45, Vps54,
Dmd, Smim7, Echdc2, Rogdi, Kif2c, Gba2, Nprl3, Tm9sf3, Pcdh18, Unc50, Nme7, Copb1, Ntn3, Dact1, Scn5a, Fam168b, Rest, Ugcg, Dok7, Vpreb1a, Rgs9bp, Dars2, Mettl25, Ap5m1, Itpr2,
Cmtr1, Tor2a, Rnf169, Ankrd12, Esyt2, Prpf19, Exosc1, Muc15, Cldn23, Kif22, Mpdu1, Rpsa, Zranb1, Slc36a1, Gpam, Smpd3, Cbfb, Cpa2, Tpm2, Rbm25, Gata6, Fgf9, Galnt2, Hcst, Pex16,
Mpp1, Bace1, Cdipt, Prkag1, Kat5, Deptor, Srp9, Rhof, Cirbp, Tmed2, Kif20a, Mlxipl, Usf2, Mmp13, Wrnip1, Frs2, Rnf157, Nedd4, Amfr, Sco1, Prima1, Zmym6, Bcl7b, Cobll1, Tyw1,
Ryk, L3mbtl3, Lgmn, Rimklb, Eif2b4, Prpf18, Dnmt1, Mbd2, Ncor2, Srr, Ddx21, Gga3, Mlf1, Rps6ka6, Pigg, Nsmce2, Usp24, Usp32, Cep128, Tm7sf2, Matr3, Apaf1, Erfe, Mfsd8, Gbf1,
Ydjc, Arxes2, Pdcl, Braf, Rnf17, Nek7, Arhgef7, Slc7a11, Dusp26, Adamts18, Ppp2r3d, Ranbp3, Uqcrq, Trmt11, Hectd2, Chrdl1, Dram1, Borcs6, Sirt3, Nudt5, Dhx30, Mrpl2, Ccser1, Wdpcp, Dmxl2,
Grhpr, Faim, Opn1sw, Ensa, Ddx42, Rab12, A330017A19Rik, Rnf139, Dipk1a, Tnnc1, Ntmt1, Ntn1, Tmed10, Ppp1r8, Fitm2, Gfer, Sp2, Mre11a, Taldo1, Gpbp1l1, Cldn34c1, Zfp599, Trdmt1, Syce2, Gys1,
Cfap97, Pde11a, Zfp799, Fastkd2, H1f3, Zfp384, Poll, Rrp9, Tab2, Hdac1, Trim37, Kctd6, Erich2, Rabac1, Ndrg3, Eps8l1, Kcng3, Klrb1a, Zfp207, Rhog, Supv3l1, Arl4a, Nelfcd, Cog7, Ap4s1,
Phf3, Atrn, Ackr4, Snta1, Lin52, Gtf2e1, Jag2, Spry2, Retreg3, Nrip1, Rnf152, Fam241b, Armcx4, Zfp868, Epb41l4b, Rbpms, Eif2b1, Wdtc1, Map2k4, Pdk4, Malsu1, Zbtb21, Ubl7, Septin7, Eno2,
Shcbp1l, Arap1, Zfp618, Pknox1, Slc25a29, Pdzd2, Immt, Mettl18, Oaf, Eif3m, Pcbp4, Neurl1a, Kcnn2, Sdccag8, Smim20, Cd164, Ranbp2, Zfp219, Pcmtd1, Ppp1r12c, Mtfr2, Tbce, Dyrk1b, Cfap54, Ptprg,
Drap1, Pan3, Tyw5, Bud31, Cep83, Pierce2, Rela, Thrap3, Rai14, Cebpd, Nadsyn1, Elmod3, Peds1, Ube4a, Bdh2, Gm3739, Gadd45gip1, Foxk1, H2ac18, Acad8, Zc3h12c, Mrps27, Rprd2, Zfp521, Rspry1,
Slc4a2, Vcan, Zfp105, Phf20, Myh11, Smox, Cct2, Acss1, Igsf10, Rmnd1, Prkaa1, Usp20, Wiz, Irx3, Auh, Zfp959, Trp53, Ovca2, Obsl1, Zfp143, Trim14, Arl4c, Pkd2, Tdrkh, Tmem54,
Kitl, Timm50, Ptpn20, Zdhhc6, Coa6, Akt1s1, Tax1bp3, Dpp3, Sbno2, Irf9, Fndc4, Pts, As3mt, Dgcr8, Mtpap, Atp2a3, Nfkbid, Slc22a15, Mrpl20, Tcf4, Aimp2, Pgpep1, Sez6l2, Hbegf, Wdr90,
Tspan33, Impdh2, Cradd, Cd2ap, Nsd3, Adamts6, Nrep, H2ac25, Mkln1, Cstad, Mtfmt, Sestd1, Mtfr1, Ctbp2, Mapk1ip1, Nucb1, Cbx2, Fbxw10, Sptlc2, Slc25a23, Ndufs1, Pnn, Bckdhb, Nradd, Ccnl2,
Gpr108, Syngap1, Qng1, Xk, Dnajb4, Rwdd2b, Gm28557, 9130008F23Rik, Trim30d, Nuggc, Kprp, Crlf2, Eci1, Nfat5, Ndufs6, Themis3, Cimap1b, Gapvd1, Galnt17, Pcgf5, Zfp36l2, Rnf121, Chst15, Hsf2, Cacna1g,
Agap3, Dkc1, Dlg2, Lypla1, Khnyn, Tmem67, Xpo6, Smad5, Cnnm3, Mro, A930002H24Rik, Otulin, Ppp1cc, Necap1, Pcyt2, Fbf1, Psmb4, Piwil4, Sqor, Htra1, Tpk1, Lpin3, Yy2, Colec12, Plaat1,
Trim68, Dynlt2b, Cox20, Asns, Gar1, Sucla2, Kidins220, Crocc, Pym1, Cdc123, Stx18, Pyroxd2, Smg6, Bloc1s1, Tmem185b, Gsk3b, Timp2, Hpf1, Srrt, Cfap184, Lrrk1, Wasf1, Socs4, Golim4, Gse1,
Mbtps1, Vsig10, Ccdc102a, Phtf1, Smim40, Commd5, Cbl, Slitrk6, Set, Brca1, Smim13, Peli2, Mbd5, Ppdpf, Gm20518, Drc8, Mns1, Gm7324, Vipr1, Tyro3, Zcchc4, Arl6ip4, Raph1, Scrn3, Pitpnc1,
Polr3a, Rnf6, Zfp185, Osbpl3, Mast4, Glrx3, Ccdc92, Ebf1, Adcy4, Ccdc88a, Fam204a, Rcor1, B4galt1, Bzw1, H2-Ab1, Dcaf10, Chd4, Lrrc74b, Gcc1, Ggnbp2, Usp28, Wdfy3, Ift81, Ppp1r3a, Rhebl1,
Pced1a, Dhx35, H2ac20, Angel1, Ampd2, Fcgr3, Pigv, Tmem64, Exoc4, Zfp558, Mob1b, Celf2, Tmem101, Tmpo, Tdrp, Prss44, Tbc1d10c, Cc2d2a, Pdzrn4, Trmt44, Tor1b, B3galnt1, Nlk, Adamts3, Cand1,
Thrb, Gsto1, Dusp22, Prrc2c, Heatr6, Plekha7, C1qtnf1, Hells, Eftud2, Lin7b, Dnajc7, Rnf103, Chd9, Lrrfip2, Mrpl28, Cttn, Rer1, Flacc1, Zgrf1, Gm29427, Spata1, Zc3h13, Tpm4, Itgb5, Zfp94,
Slc5a5, Cdkn1b, Ehbp1, Stim1, Cdk20, Kmt2b, Tbc1d15, Myl6b, Il34, Mrps7, Ctsl, Myh10, H2bc21, Map3k2, Tmc6, Pigf, Thap7, Tbpl1, Hamp, Dpysl3, Robo1, Sergef, Dnajc27, Letmd1, Rbp7,
Swap70, Mtmr14, Pih1d1, Selenok, Wnt11, Ifit2, Akr1cl, Ptpre, Pin4, Smg9, Gstm1, Eaf1, Phb2, Psmg4, Zscan12, Egln2, Mplkip, Iqsec3, Usp47, Rpl41, Hmga2, Mxi1, Dsel, Lpar1, Nme6,
Dach2, Cldn4, Aco1, Sacm1l, Fscn1, Rtl8b, Mapda, Nr2e1, Slc26a11, Coq6, Noa1, Rbl1, Rabgap1l, Pin1, Esrp1, Man1c1, Mkrn3, Plppr5, L3hypdh, Mthfd2l, Tex15, Rapgef1, Dus1l, Azin2, Prkcz,
Plcl2, Btf3, Sugt1, Tctn1, Gmppa, Anks1b, Msl2, Pdzd8, Simc1, Mthfsl, Ddx6, Rnf214, Chchd7, Pde4dip, Cenpf, Pex12, Trim67, Pcdh17, Castor2, Usp3, Cyb5r1, Aste1, Tsc22d2, Cdc37, Zzef1,
Cinp, Slc23a2, Mpv17, Fzd6, Gm10840, Napa, Rab28, Cntrl, Ttc8, Ppp1r3d, Kcnj16, Ihh, Chchd2, L3mbtl1, Cul7, Vrk3, Fam20b, Zfp36l1, Slc27a2, Dennd2b, Kcnt1, Ajuba, Trps1, Foxa2, Gnal,
Zfp493, Xiap, Chuk, Ddx59, Rps10, Thoc3, Fxr1, Sox11, Atrip, Fastkd3, Nop2, Hist1h2ap, E2f7, Tcf12, Urgcp, Ostm1, Fam169b, Atp2c1, Atg101, Ap2b1, Slit3, Ppm1k, U2surp, Gnai3, Ucp2,
Gprasp1, Sms, Slc24a2, Krtap3-2, Notum, Map3k7, Cep97, Hira, Togaram2, Ergic2, Zfp810, Nup214, Gls, Lhx9, Gpr141, Arhgap29, Ube2f, Lasp1, Mrps14, Ficd, Dennd1a, Mff, Fbxl2, Parp4, Plau,
Gak, Mdh1b, Tgif2, Spns1, F830016B08Rik, Ssb, Dohh, Lysmd3, Nmi, Ranbp6, Fmo2, Sp1, Vegfb, Septin4, Hars1, Dnajc24, Ggact, Arhgef25, Bcor, Bin1, Cp, Smurf1, Lysmd2, Ado, Ripk1,
Trmt6, Trip12, Tprkb, Pkig, Supt20, Fosl2, Rps6ka1, Ubxn2a, Slc25a25, Pard6b, Fgd3, Emd, Mea1, Taf11, Zfp318, Kdg4, Top3b, Srrm2, Vps37c, Pomp, Prss16, Ice2, Tkt, Ttyh2, Nalf2,
Zbtb37, Trpv2, Pfdn2, Sspn, Caprin1, Btnl10, Ccdc71l, Spink10, Dnah9, Flrt2, Ube2q2, Gm42878, Ewsr1, Ska1, Cse1l, Dennd1b, Nle1, Rbm12, Supt7l, Naa60, Abhd17c, Znrf1, Slc37a3, Scp2, Pcid2,
Cntln, Spata17, Abcb8, Trim13, Get1, Hacd2, Cd9, Chac2, Kyat1, Rfx8, Cnot6l, Srbd1, Nr4a2, Cox5a, Etfbkmt, Srpk2, Vps4a, Siva1, Mtus1, Fndc3b, Hdgf, Tmcc3, Ino80, Sfxn2, Ppp3r1,
Smpd4, Ndn, Stk32c, Cibar1, Hsph1, Pdia3, Paqr5, Mphosph10, Txndc17, Bcat2, Wdr73, Gm15128, Myl12b, Mprip, Bex3, Lamb2, Slc39a14, Tent5a, Baiap2l2, Sidt2, Tomm6, Txnrd3, Bend3, Rarg, Polr1h,
Cited2, Phax, Gtpbp3, Paxbp1, Dnajc2, Stambpl1, Med28, Poc5, Dusp12, Rps6ka5, Taf6l, Rcan1, Bbs12, Spcs2, Phpt1, Nfkbiz, Rnf44, Lypla2, Commd8, Kdm5a, Dcaf13, Ktn1, Eloc, Ints2, Stk25,
Ccdc9, Echdc3, Gm20715, Kank4, Ipo4, Actr2, Sphk2, Htra2, Gcn1, Uqcrc2, Zfp874a, Surf4, Fkbp2, Sirt1, Immp1l, Dusp4, Diaph2, Gfra1, Zfp106, Clcn2, Ccdc82, Zfp41, Tent4b, Cnot9, Magohb,
Mtln, Wdr36, Tbl1xr1, D5Ertd579e, Epm2a, Gm10722, Nae1, Cdk11b, Ranbp10, Rrp1b, Clcn6, Acat1, Arf1, Gm49342, Mef2a, Bbox1, Med29, Brcc3, Nme3, Snx25, Jak2, Fbxl8, Exosc7, Agpat3, Ppfia1,
Pikfyve, Bcl6, Retreg2, Rab17, Prkab2, Fbxo31, Atp6v0d2, Hilpda, Hmbox1, Zfp958, Efemp2, Tssk3, Ttc17, Edc3, Synj2, Pold3, Rbm24, Ankrd60, Arhgef16, C8g, Gprasp3, Lrba, Egr3, Smo, Rhobtb3,
Tpra1, Actn3, Vcam1, Ccn2, Zbed3, Dynlrb1, Tnfaip1, Grwd1, Fat4, Dlk1, Zbtb25, Sltm, 4930503B20Rik, Tradd, Sh3gl3, Rnf208, Egfl7, Papolg, Gla, Cyth1, Tert, Pigm, Ttc19, Ppa1, Aldh5a1,
Hmgn1, Bag2, Ndufa7, Selenop, Cul4a, Gpc3, Rsph3a, Nol8, Atad2b, Nrg4, Sf3a3, Sdk1, Dhx32, Vkorc1, Rgs3, Fbxo16, Pmepa1, Orai2, Rbm17, Arhgap12, Cdk7, Maskbp3, Igsf3, Slc17a9, Usp21,
Mon2, Gpr85, Ccdc50, Hebp2, Elmo2, Eme1, Polr1g, Erc1, Vmn1r202, Lin9, Itpa, Arrdc3, Arhgap31, Tef, 3300002I08Rik, Clu, Brd1, Ppia, Ncoa5, Tmem38a, Smad9, Rnf4, Wnt5a, Mtx2, Tpm1,
Cptp, Sec14l1, Zmynd12, Tspyl5, Cnot7, Faxc, Larp1, Marcks, Nsun5, Ercc5, Arglu1, Cops5, Depdc7, Gas1, Pus3, Atp10d, Ccl9, Med30, Frg1, Hdac10, Vma12, Nmral1, 4930522L14Rik, Nup155, Rpl10l,
Cyp2j9, Atoh8, Tgfbr3, Zfp825, Slc12a5, Senp5, St7l, Acp6, Capns1, Hspa13, Ttc7b, 4930558K02Rik, Myo9a, Eps15l1, Wdr83, Sec24a, Mad1l1, Mttp, H2ac4, Slc10a3, Dcp1a, Nfatc4, Dnah7a, Rbm20, Cnot8,
Thsd1, Tex261, Ndufv2, Chchd2l2, H1f5, A730049H05Rik, Nisch, Ddost, Mroh8, Zfp936, Tdg, Pik3r3, Psme1, Wdr37, Oxtr, P4ha1, Tbc1d17, Cdca7l, Smim8, Arhgap26, Klhl40, Cep135, Smad2, C1qtnf6, Bahcc1,
Cyb5r3, Coa3, Gm21974, Scaf11, Hook1, Rita1, Ism1, Ccdc86, Zfhx3, Zup1, Prpf38b, Magi2, Syvn1, Smdt1, Stat3, Pigq, Ddc, Mrps15, Cfd, Zfp263, Foxj3, Cdc5l, Bphl, Wfikkn1, Sh3d19,
Rpl37, Nags, Ifrd2, Setbp1, Macf1, Phip, Ptgr1, Dnajc5, Rxylt1, Mrpl13, Gm10941, Styx, Actl6a, Parl, Eif4e, Cnih2, Ino80e, Tlk1, Mapre2, Gdf9, Tmem60, Spring1, Aebp2, Wdr1, Pdk2,
Wdr11, Acin1, Smndc1, Bnip3, Sfrp4, Dact3, Zfp661, Atf7ip2, N4bp1, Il15ra, Lrrc14b, Gmppb, Id4, Mafa, Coq9, Zfp738, Cnbp, Rae1, Mgst3, F8, Rsl24d1, Zbtb2, Glt8d2, Wwc2, Vmac,
Depdc1b, Cct8, Or2n1e, Gdi1, Nit1, Rps25, Sdr39u1, Pygo1, Prss12, H2ac12, Ccny, Cep20, Mogat1, Nat8f4, Vmn2r27, Zfpl1, Traj47, Msantd3, Paf1, Ccser2, Wls, Mboat2, Pfkl, Tcte2, Cxadr,
Tfg, Traj32, Slc22a23, Rbm15, Oaz1, Wnk4, Nup210, Fgd4, Gusb, Ric3, Ubxn4, Cth, Tnks2, Smim10l1, Aig1, Cage1, Rhbdf2, Myrf, Trav13-2, Cables1, Ypel1, Prdm15, Frat1, P2rx6, Prpf39,
Pepd, Tpbg, Asap2, S100pbp, Col14a1, Tsn, Hemk2, Bbc3, Hycc1, Fkbp4, Mtap, Tbc1d19, Ift25, N4bp2, Srsf3, Sh3bp4, Uqcc2, Tmem198, Cog8, Smyd4, Cul4b, Gm3411, Slc25a35, Ncaph2, Adck1,
Hnrnpl, Phlda1, Rgl1, Selenon, Ccdc47, Hsd17b7, Hhat, Edn3, Cpne8, Bcs1l, Atg2b, Ndufs7, Abl2, Rtn4r, Zswim5, Mocs2, Slfn14, Zfp369, E130208F15Rik, Mob4, Lyst, Mxd4, Dhrs7, Naa20, Nxt2,
Tada3, Slc25a39, Gabarapl2, Rmdn2, P3h1, 4933428G20Rik, Slpi, Tmed7, Axdnd1, Cutal, Dolk, Rpp25l, Vma21, Bcl9, Dlgap4, Sox30, Actg1, Aaas, Dapk1, Yipf1, Trim24, Blcap, H3c2, Col16a1, Snx1,
Ppp1cb, Enah, Gng12, Pcmt1, Patj, Macroh2a1, Cdkn2d, Nudt9, Thbs4, Katnbl1, Snap47, Slco1a5, Rwdd4a, Max, Fnip1, Golph3, Mapkap1, Rhot1, Yap1, Zc3hav1, Brpf3, Adnp, Pfn2, Stag3, Ctnna1,
Enpp1, Zfp120, Lrrc7, Ccdc57, Slc6a20a, Rala, Nova1, Zbtb7c, Rbpj, Blmh, Kmt5b, Strn3, Zfp687, Ttc39a, Cep350, Or52e4, Slc12a9, Slc35e4, Cfap119, D630039A03Rik, Srfbp1, Cdk5rap3, Atp6v1b1, Camta2, Zbtb7a,
2810408A11Rik, Zfp763, Tspan31, Pfdn4, Slc38a2, Eif2ak1, Fbxo36, Pgap3, Ski, Lrrk2, Eif5b, Lamp2, Zfp68, Nat8f1, Trap1, Rfk, Cdk5rap2, Kansl3, Entpd6, Sypl2, Satb1, Usp53, Micu1, Zfp280b, Spaca9,
Dnpep, Ino80b, Erlec1, Washc3, Polb, Wdr76, Erlin1, Epha7, Snrpc, Ccdc117, Dpp10, Acox3, Prkx, Ammecr1, Dis3l2, Actn4, Shld2, Amdhd1, Dnajb14, Brinp2, Sgsm3, Nxf1, Gfm2, Sufu, Cops8,
Zfp945, Trmt5, Defb42, Gria3, Lce3f, Rbck1, Map3k12, Psmc3ip, Ndufs3, Traj37, Npr2, Spg11, Spag7, Zmynd11, Plekhh3, Mfsd6, Rsph3b, Cct5, Fhdc1, Gigyf2, Prkn, Senp1, Enpp6, Map2, Slc33a1,
Zfp101, Prpf8, Fam162a, Tmem98, Vapb, Mrps30, Dennd2a, Mmp17, Gng5, Orc5, Bend7, Gja1, Gm2237, Ap5z1, Cpsf7, Rimkla, Saxo6, Lyrm2, Anxa2, Nrbp1, Zc3h4, Brk1, Hoxc9, Sh3gl2, Zfhx2,
Fbln5, Klhl7, Pdk1, Il7, Zfp40, Denr, Ptpn18, Isyna1, Mcts2, Aip, Tnfsf18, Pms1, 4921528I07Rik, Creb5, Hes6, Hnrnpa1, Pphln1, Plekhf2, Oxa1l, Cish, Uqcc4, Rps5, Grid2, Bola3, Ruvbl2,
Zfp184, Adipor2, Naa12, Lamtor1, Ank2, Gm44503, Orc2, Rbm18, Ap1m1, Ppp1r26, H2bc7, Pomt1, Fam135a, Ndufb11, Dnajb6, Cdkn3, Spdl1, Fahd2a, Trpm8, Txndc9, Lmbrd1, Nos1ap, Sec13, Hmgcs1, Umad1,
Map2k7, Pik3ca, Arhgap44, Samd1, Gjb4, Slc39a9, Ttc7, Zfp326, Zfp644, Fbxo21, Xrcc2, Cep295, Hsp90aa1, Dock3, Gadd45g, Gldc, Ndufa12, Ube2d2a, Slx9, Tle1, Cmss1, Mipol1, Pcsk5, Zmynd8, Stx7,
Jag1, Pus7l, Rad51c, Trpv4, Fam8a1, Zbed6, Slc6a17, Peg10, Psmd2, Dctpp1, Prpf3, Sppl3, Gins1, Aldh3b1, Gm21738, Atg4b, Ankrd42, Gpr146, Aacs, B3galt4, Fbrsl1, Rhbdd3, Rhpn1, Zfp512b, Creg1,
Tnrc6b, Mcrs1, Vcp, Morn5, Rnf41, Txnrd2, Gtf2h2, Tspan17, Naxd, Bud13, Sema6d, Smap2, Psmd8, Cdc42, Ppp2r5e, Dstyk, Rsl1d1, Smarcc1, Gps1, Usp45, Ephb6, Ube2q1, Mob1a, Nsa2, Zfp595
